Organism: Aspergillus nidulans FGSC A4
Source: Gene Ontology annotations
Aspect: cellular component
Evidence codes: IBA biological aspect of ancestor

Genes annotated directly (3):
- ANIA_04519 (uncharacterized protein): part of, IBA
- lig4: part of, IBA
- ANIA_08014: part of, IBA

GO term: DNA ligase IV complex
A eukaryotically conserved protein complex that contains DNA ligase IV and is involved in DNA repair by non-homologous end joining; in addition to the ligase, the complex also contains XRCC4 or a homolog, e.g. Saccharomyces Lif1p.
Identifier: GO:0032807
Synonyms: DNA ligase IV-XRCC4 complex
Parent terms: is a nonhomologous end joining complex; is a nuclear protein-containing complex
